Organism: Homo sapiens
Source: Harmonizome dataset HMDB Metabolites of Enzymes
Set type: metabolite
Association: protein-metabolite associations by manual literature curation
Measurement: association by literature curation

Genes (34):
- PNPLA4 (patatin like domain 4, phospholipase and triacylglycerol lipase)
- CPT1A (carnitine palmitoyltransferase 1A)
- P4HB (prolyl 4-hydroxylase subunit beta)
- CPT1B (carnitine palmitoyltransferase 1B)
- APOE (apolipoprotein E)
- APOA5 (apolipoprotein A5)
- APOA1 (apolipoprotein A1)
- CD36 (CD36 molecule (CD36 blood group))
- PLB1 (phospholipase B1)
- LIPC (lipase C, hepatic type)
- SLC27A1 (solute carrier family 27 member 1)
- LIPG (lipase G, endothelial type)
- PNLIP (pancreatic lipase)
- LIPA (lipase A, lysosomal acid type)
- MGLL (monoglyceride lipase)
- LPL (lipoprotein lipase)
- PNLIPRP1 (pancreatic lipase related protein 1)
- LIPF (lipase F, gastric type)
- MOGAT3 (monoacylglycerol O-acyltransferase 3)
- MOGAT1 (monoacylglycerol O-acyltransferase 1)
- PNLIPRP2 (pancreatic lipase related protein 2 (gene/pseudogene))
- MOGAT2 (monoacylglycerol O-acyltransferase 2)
- CPT2 (carnitine palmitoyltransferase 2)
- DGAT2 (diacylglycerol O-acyltransferase 2)
- CES1 (carboxylesterase 1)
- DGAT1 (diacylglycerol O-acyltransferase 1)
- LIPE (lipase E, hormone sensitive type)
- PNPLA3 (patatin like domain 3, 1-acylglycerol-3-phosphate O-acyltransferase)
- MTTP (microsomal triglyceride transfer protein)
- CEL (carboxyl ester lipase)
- CETP (cholesteryl ester transfer protein)
- APOA4 (apolipoprotein A4)
- APOC3 (apolipoprotein C3)
- APOB (apolipoprotein B)

Gene list: TG(18:4(6Z,9Z,12Z,15Z)/14:0/22:6(4Z,7Z,10Z,13Z,16Z,19Z))
Link: http://www.hmdb.ca/metabolites/HMDB55361
